Organism: Homo sapiens
Source: miEAA, GO Annotations indirect mature

microRNAs (10):
- hsa-miR-223-5p
- hsa-miR-297
- hsa-miR-30c-5p
- hsa-miR-423-5p
- hsa-miR-4325
- hsa-miR-501-3p
- hsa-miR-502-3p
- hsa-miR-511-3p
- hsa-miR-567
- hsa-miR-6867-5p

microRNA set: positive regulation of CD24 production (GO:2000560)
